Proteins Involved in Hypoxia-Induced Pulmonary Hypertension
Homo sapiens, Enrichr library Elsevier Pathway Collection

Set type: genes taking part in a curated pathway
Resource: http://www.transgene.ru/disease-pathways/

Genes (24):
HMOX1, RHOA, NOS3, MIR21, VCAM1, PDE4A, HIF3A, PDGFRB, HIF1A, KDR, EDNRA, HTR2C, SLC6A4, VEGFA, PRKG1, EGR1, ID1, SELP, EDN1, EPAS1, TGFB1, TEK, HTR2B, NFATC3
